Organism: Rattus norvegicus
Source: Rat Genome Database disease ontology annotations
Evidence codes: ISO sequence orthology

Genes annotated directly (1):
- Hars1 (histidyl-tRNA synthetase 1): ISO from OMIM; ISO from ClinVar PMID:16199547

Disease: Usher syndrome type 3B
An Usher syndrome type 3 that has material basis in homozygous mutation in the HARS gene on chromosome 5q31.
Identifier: DOID:0110842
Synonyms: USH3B; Usher Syndrome, Type IIIB
Parent terms: is a Usher syndrome type 3
